# (S)-citramalyl-CoA lyase activity (GO:0047777)

Organism: Homo sapiens
Source: miEAA, GO Annotations indirect mature

microRNAs (1):
- hsa-miR-769-5p
